Organism: Homo sapiens
Source: Human Phenotype Ontology gene annotations

Genes with this phenotype in their diseases (1):
- MORC2 (MORC family CW-type zinc finger 2): Autosomal dominant Charcot-Marie-Tooth disease type 2Z (ORPHA:466768, very frequent)

Phenotype: Abnormality of peripheral somatosensory evoked potentials
Identifier: HP:0100290
Parent terms: is a Abnormality of somatosensory evoked potentials
